Organism: Homo sapiens
Source: KEA3, STRING.bind library
Content: physical partners from STRING

Interacting proteins (7):
CALM3, CALM1, CALML3, CALM2, CALML4, CALML6, CALML5

Kinase: PNCK (pregnancy up-regulated nonubiquitous CaM kinase)
